# phagocytic cup (GO:0001891)

Organism: Homo sapiens
Source: miEAA, GO Annotations indirect mature

microRNAs (193):
hsa-let-7b-5p, hsa-let-7i-5p, hsa-miR-1-3p, hsa-miR-106a-5p, hsa-miR-106b-5p, hsa-miR-1180-3p, hsa-miR-1226-3p, hsa-miR-1226-5p, hsa-miR-1229-3p, hsa-miR-124-3p, hsa-miR-1249-5p, hsa-miR-1255b-2-3p, hsa-miR-125a-5p, hsa-miR-125b-5p, hsa-miR-128-3p, hsa-miR-130a-3p, hsa-miR-130b-3p, hsa-miR-132-3p, hsa-miR-1321, hsa-miR-1343-5p, hsa-miR-138-2-3p, hsa-miR-140-3p, hsa-miR-142-3p, hsa-miR-143-3p, hsa-miR-1468-3p,
hsa-miR-146a-5p, hsa-miR-146b-5p, hsa-miR-149-3p, hsa-miR-155-5p, hsa-miR-15a-5p, hsa-miR-15b-5p, hsa-miR-16-5p, hsa-miR-17-5p, hsa-miR-181a-5p, hsa-miR-181b-2-3p, hsa-miR-183-5p, hsa-miR-186-5p, hsa-miR-187-3p, hsa-miR-18a-5p, hsa-miR-192-5p, hsa-miR-195-5p, hsa-miR-196a-5p, hsa-miR-196b-5p, hsa-miR-197-3p, hsa-miR-199a-5p, hsa-miR-19a-3p, hsa-miR-19b-3p, hsa-miR-203a-3p, hsa-miR-208a-3p, hsa-miR-208b-3p,
hsa-miR-20a-5p, hsa-miR-20b-5p, hsa-miR-21-5p, hsa-miR-215-5p, hsa-miR-218-5p, hsa-miR-221-3p, hsa-miR-222-3p, hsa-miR-23b-3p, hsa-miR-24-3p, hsa-miR-26b-5p, hsa-miR-296-3p, hsa-miR-297, hsa-miR-29b-3p, hsa-miR-301a-3p, hsa-miR-301b-3p, hsa-miR-3065-5p, hsa-miR-30a-3p, hsa-miR-30a-5p, hsa-miR-30b-5p, hsa-miR-30c-2-3p, hsa-miR-30c-5p, hsa-miR-30d-3p, hsa-miR-30d-5p, hsa-miR-30e-3p, hsa-miR-30e-5p,
hsa-miR-3117-5p, hsa-miR-3150a-3p, hsa-miR-3151-3p, hsa-miR-3175, hsa-miR-3192-3p, hsa-miR-3200-3p, hsa-miR-324-3p, hsa-miR-324-5p, hsa-miR-330-3p, hsa-miR-331-5p, hsa-miR-335-5p, hsa-miR-340-5p, hsa-miR-342-5p, hsa-miR-34a-5p, hsa-miR-3613-3p, hsa-miR-3616-3p, hsa-miR-3658, hsa-miR-3666, hsa-miR-371b-5p, hsa-miR-373-5p, hsa-miR-377-3p, hsa-miR-424-5p, hsa-miR-425-5p, hsa-miR-4276, hsa-miR-4279,
hsa-miR-4295, hsa-miR-4328, hsa-miR-4432, hsa-miR-4510, hsa-miR-4512, hsa-miR-4517, hsa-miR-452-5p, hsa-miR-454-3p, hsa-miR-4635, hsa-miR-4659a-3p, hsa-miR-4659b-3p, hsa-miR-4664-5p, hsa-miR-4676-5p, hsa-miR-4694-3p, hsa-miR-4698, hsa-miR-4709-3p, hsa-miR-4721, hsa-miR-4728-5p, hsa-miR-4738-3p, hsa-miR-4739, hsa-miR-4742-3p, hsa-miR-4756-5p, hsa-miR-4762-3p, hsa-miR-487a-5p, hsa-miR-487b-5p,
hsa-miR-491-5p, hsa-miR-493-3p, hsa-miR-494-3p, hsa-miR-495-3p, hsa-miR-497-5p, hsa-miR-499a-5p, hsa-miR-510-3p, hsa-miR-5190, hsa-miR-519a-3p, hsa-miR-519b-3p, hsa-miR-519c-3p, hsa-miR-519d-3p, hsa-miR-520a-3p, hsa-miR-526b-3p, hsa-miR-526b-5p, hsa-miR-545-3p, hsa-miR-548aj-5p, hsa-miR-548an, hsa-miR-548aw, hsa-miR-548az-5p, hsa-miR-548f-5p, hsa-miR-548g-3p, hsa-miR-548g-5p, hsa-miR-548t-5p, hsa-miR-548x-5p,
hsa-miR-551b-5p, hsa-miR-567, hsa-miR-5688, hsa-miR-575, hsa-miR-6077, hsa-miR-6127, hsa-miR-6129, hsa-miR-6130, hsa-miR-6133, hsa-miR-615-3p, hsa-miR-616-5p, hsa-miR-618, hsa-miR-630, hsa-miR-6509-5p, hsa-miR-6511a-3p, hsa-miR-6511b-3p, hsa-miR-6732-5p, hsa-miR-6752-5p, hsa-miR-6763-5p, hsa-miR-6784-3p, hsa-miR-6785-5p, hsa-miR-6797-5p, hsa-miR-6813-3p, hsa-miR-6825-5p, hsa-miR-6834-3p,
hsa-miR-6838-5p, hsa-miR-6842-5p, hsa-miR-6862-3p, hsa-miR-6883-5p, hsa-miR-6890-3p, hsa-miR-7-1-3p, hsa-miR-7-2-3p, hsa-miR-7-5p, hsa-miR-7110-5p, hsa-miR-744-5p, hsa-miR-8063, hsa-miR-8087, hsa-miR-8485, hsa-miR-877-5p, hsa-miR-92a-2-5p, hsa-miR-93-5p, hsa-miR-939-5p, hsa-miR-942-5p
